AAK1
Homo sapiens, Harmonizome dataset KEA Substrates of Kinases

AP2 associated kinase 1. Adaptor-related protein complex 2 (AP-2 complexes) functions during receptor-mediated endocytosis to trigger clathrin assembly, interact with membrane-bound receptors, and recruit encodytic accessory factors. This gene encodes a member of the SNF1 subfamily of Ser/Thr protein kinases. The protein interacts with and phosphorylates a subunit of the AP-2 complex, which promotes binding of AP-2 to sorting signals found in membrane-bound receptors and subsequent receptor endocytosis. Its kinase activity is stimulated by clathrin. Alternatively spliced transcript variants have been described, but their biological validity has not been determined. [provided by RefSeq, Jul 2008] (NCBI Entrez Gene Database, 22848)

Link: http://www.ncbi.nlm.nih.gov/gene/22848
Set type: kinase
Association: substrate-kinase associations from low-throughput or high-throughput phosphoproteomics data
Measurement: association by data aggregation

Genes (3):
AP1M1, AP2M1, NUMB
